GO term: sequence-specific DNA binding
Species: Drosophila melanogaster
Database: Gene Ontology annotations
Description: Binding to DNA of a specific nucleotide composition, e.g. GC-rich DNA binding, or with a specific sequence motif or type of DNA e.g. promotor binding or rDNA binding.
Identifier: GO:0043565
Synonyms: sequence specific DNA binding
Parent terms: is a DNA binding
Child terms with annotated genes: methyl-CpG binding (1); telomeric repeat DNA binding (11); sequence-specific single stranded DNA binding (6); sequence-specific double-stranded DNA binding (569)
Aspect: molecular function
Further genes annotated only to more specific terms: 408
Evidence codes: IBA biological aspect of ancestor; IDA direct assay; IEA electronic annotation; IKR key residues; IMP mutant phenotype; IPI physical interaction; ISS sequence or structural similarity; NAS non-traceable author statement

Genes annotated directly (122):
- abd-A (abdominal A): enables, IDA PMID:1358457; IDA PMID:14507783
- ac (achaete): contributes to, IDA PMID:1764999; IPI with da PMID:1915272 | enables, IDA PMID:7821225
- al (aristaless): contributes to, IDA PMID:15733670; IPI with C15 PMID:15733670
- Antp (Antennapedia): enables, IDA PMID:21575621
- apt (apontic): enables, IDA PMID:12506002
- Atf-2 (Activating transcription factor-2): enables, IDA PMID:15788564; IEA
- Atf3 (Activating transcription factor 3): enables, IDA PMID:20023169; IEA
- Axud1 (AXIN1 up-regulated 1): enables, IBA; ISS PMID:17726538
- bap (bagpipe): enables, IDA PMID:12175492
- bcd (bicoid): enables, IDA PMID:24637116; IEA
- Bgb (Big brother): contributes to, IBA
- bin (biniou): enables, IDA PMID:11691840; IDA PMID:11804790; IDA PMID:12175492; IDA PMID:17511863; 1 more
- Bro (Brother): contributes to, IBA
- btd (buttonhead): enables, IDA PMID:16155187; IDA PMID:8259212
- C15 (C15): contributes to, IPI with al PMID:15733670
- cbt (cabut): enables, IDA PMID:16155187
- Cf2 (Chorion factor 2): enables, IDA PMID:1411512
- CG1602 (uncharacterized protein): enables, ISS; IEA
- CG1603 (uncharacterized protein): enables, IDA PMID:38769058; ISS
- CG3065 (uncharacterized protein): enables, IDA PMID:16155187
- CG42741 (uncharacterized protein): enables, IDA PMID:16155187
- chn (charlatan): enables, IDA PMID:16763555
- ci (cubitus interruptus): enables, IDA PMID:9215627
- cic (capicua): enables, IDA PMID:21270056
- CrebA (Cyclic-AMP response element binding protein A): enables, IDA PMID:1508208; IEA
- CrebB (Cyclic-AMP response element binding protein B): enables, IDA PMID:14507783
- crp (cropped): enables, IDA PMID:10438607
- CTCF (CTCF): enables, IDA PMID:15678159; IDA PMID:19210964
- D (Dichaete): enables, IDA PMID:17360441; IDA PMID:23289785
- D19A (D19A): enables, IDA PMID:41758946
- D19B (D19B): enables, IDA PMID:41758946
- da (daughterless): enables, IDA PMID:10373509; IDA PMID:1764999
- dar1 (dendritic arbor reduction 1): enables, IDA PMID:16155187
- Deaf1 (Deformed epidermal autoregulatory factor-1): enables, IDA PMID:8617243
- Dfd (Deformed): enables, IDA PMID:17166915
- dl (dorsal): enables, IDA PMID:12748300; IDA PMID:17785540
- Dp (DP transcription factor): contributes to, IPI with E2f1 PMID:9792788
- dpn (deadpan): enables, IDA PMID:28245922
- dysf (dysfusion): contributes to, IDA PMID:17628356 | enables, IDA PMID:17652079
- E(spl)m3-HLH (Enhancer of split m3, helix-loop-helix): enables, IDA PMID:10373509
- E(spl)m5-HLH (Enhancer of split m5, helix-loop-helix): enables, IDA PMID:10373509
- E(spl)m7-HLH (Enhancer of split m7, helix-loop-helix): enables, IDA PMID:10373509
- E(spl)m8-HLH (Enhancer of split m8, helix-loop-helix): enables, IDA PMID:10373509
- E(spl)mbeta-HLH (Enhancer of split mbeta, helix-loop-helix): enables, IDA PMID:10373509
- E(spl)mdelta-HLH (Enhancer of split mdelta, helix-loop-helix): enables, IDA PMID:10373509
- E(spl)mgamma-HLH (Enhancer of split mgamma, helix-loop-helix): enables, IDA PMID:10373509; IDA PMID:28245922
- E(z) (Enhancer of zeste): enables, IDA PMID:30008320
- E2f1 (E2F transcription factor 1): contributes to, IPI with Dp PMID:9792788
- Elba1 (Early boundary activity 1): contributes to, IDA PMID:23240086 | enables, IDA PMID:25561495; IEA
- Elba2 (Early boundary activity 2): contributes to, IDA PMID:23240086 | enables, IDA PMID:25561495; IEA
- en (engrailed): enables, IDA PMID:8562421
- erm (earmuff): enables, IDA PMID:28245922
- exd (extradenticle): enables, IDA PMID:21575621
- ey (eyeless): enables, IMP PMID:17108002
- grh (grainy head): enables, IDA PMID:20599892
- grn (grain): enables, IDA PMID:7559649; IEA
- gt (giant): enables, IDA PMID:1576969
- hb (hunchback): enables, IDA PMID:1671661; IDA PMID:2797150
- hkb (huckebein): enables, IDA PMID:16155187
- Hr38 (Hormone receptor-like in 38): enables, IMP PMID:22628309; IEA
- Hrb87F (Heterogeneous nuclear ribonucleoprotein at 87F): enables, IDA PMID:19196985; IEA
- Hrb98DE (Heterogeneous nuclear ribonucleoprotein at 98DE): enables, IDA PMID:19196985; IEA
- Hsf (Heat shock factor): enables, IDA PMID:15998452; IEA
- Ibf1 (Insulator binding factor 1): enables, IDA PMID:24502977
- Ibf2 (Insulator binding factor 2): enables, IDA PMID:24502977
- ind (intermediate neuroblasts defective): enables, IDA PMID:17360441
- insv (insensitive): enables, IDA PMID:23468431; IDA PMID:25561495; IEA
- Klf15 (Kruppel-like factor 15): enables, IDA PMID:16155187
- klu (klumpfuss): enables, IMP PMID:28245922
- Kr (Kruppel): enables, IDA PMID:12748300; IDA PMID:1671661; IDA PMID:2797150
- l(1)sc (lethal of scute): contributes to, IDA PMID:1764999; IPI with da PMID:1915272 | enables, IDA PMID:10373509; IDA PMID:7821225; IEA
- luna (luna): enables, IDA PMID:16155187
- lz (lozenge): enables, IDA PMID:16730345; IEA
- Mad (Mothers against dpp): enables, IDA PMID:14507783; IDA PMID:17092951
- mamo (maternal gene required for meiosis): enables, IDA PMID:23876313
- Mitf (mitf): enables, IDA PMID:26092939
- Mnt (Mnt): enables, IDA PMID:16055719
- mod (modulo): enables, IDA PMID:16877538
- Nf-YA (Nuclear factor Y-box A): contributes to, IDA PMID:17216611
- Nf-YB (Nuclear factor Y-box B): contributes to, IDA PMID:17216611
- Nf-YC (Nuclear factor Y-box C): contributes to, IDA PMID:17216611
- Optix (optix): enables, IDA PMID:18332042
- ovo (ovo): enables, IDA PMID:16933974
- Pbp45 (PSEA-binding protein 45kD): enables, IDA PMID:9488474; IBA
- Pbp49 (PSEA-binding protein 49kD): enables, IDA PMID:9488474
- Pbp95 (PSEA-binding protein 95kD): enables, IDA PMID:9488474
- Pc (Polycomb): enables, IDA PMID:30008320
- Pdp1 (PAR-domain protein 1): enables, IDA PMID:10926776; IEA
- ph-p (polyhomeotic proximal): enables, IDA PMID:30008320
- pho (pleiohomeotic): enables, IDA PMID:17018295; IDA PMID:30008320; IDA PMID:9651589
- phol (pleiohomeotic like): enables, IDA PMID:12466196
- pita (pita): enables, IDA PMID:25342723
- pnt (pointed): enables, IDA PMID:28245922; IEA
- pros (prospero): enables, IDA PMID:9380747
- Psc (Posterior sex combs): enables, IDA PMID:30008320
- psq (pipsqueak): enables, IDA PMID:12167718
- Pur-alpha (Purine-rich binding protein-alpha): enables, IDA PMID:17698009
- Rfx (Rfx): enables, IDA PMID:10767550
- run (runt): enables, IDA PMID:9834198; IEA
- sc (scute): contributes to, IDA PMID:1764999; IPI with da PMID:1915272 | enables, IDA PMID:7821225; IEA
- Scm (Sex comb on midleg): enables, IDA (has input Ubx; part of heterochromatin formation) PMID:21278366
- Scr (Sex combs reduced): enables, IDA PMID:21575621
- sens (senseless): enables, IDA PMID:18694568
- sim (single-minded): enables, IDA PMID:17652079; IEA
- sna (snail): enables, IDA PMID:1533042
- so (sine oculis): enables, IDA PMID:16125693; IMP PMID:17108002
- Sox14 (Sox box protein 14): enables, IDA PMID:11470517
- Sp1 (Sp1): enables, IDA PMID:16155187
- Spps (Sp1-like factor for pairing sensitive-silencing): enables, IDA PMID:16155187; IDA PMID:20627963
- srp (serpent): enables, IDA PMID:16730345; IEA
- su(Hw) (suppressor of Hairy wing): enables, IDA PMID:2850261; IDA PMID:30008320; IEA
- Taf1 (TBP-associated factor 1): enables, IDA PMID:16893881
- TfAP-2 (Transcription factor AP-2): enables, IDA PMID:9788434; IDA PMID:9867351
- tgo (tango): enables, IDA PMID:16631729; IDA PMID:17628356; IDA PMID:17652079
- trh (trachealess): enables, IDA PMID:17652079; IEA
- Trl (Trithorax-like): enables, IDA PMID:14630938; IDA PMID:30008320; IDA PMID:8107823
- Ubx (Ultrabithorax): enables, IDA PMID:16815386; IDA PMID:18508761; IMP PMID:18508761; IMP PMID:19481089; 1 more
- z (zeste): enables, IDA PMID:14630938
- zen (zerknullt): enables, IDA PMID:17092951; IEA
- Zif (Zinc-finger protein): enables, IDA PMID:21074726
- ZIPIC (Zinc-finger protein interacting with CP190): enables, IDA PMID:25342723
- zld (zelda): enables, IDA PMID:20599892; IMP (has input bnk) PMID:30797686

Genes annotated directly: enables, IEA (89):
aop, Atf6, CG10631, CG11247, CG14135, CG14860, CG17359, CG32006, CG3407, CG4496, CG7786, CHES-1-like, Clamp, cnc, comr, crc, Crg-1, croc, Dlip2, dmrt11E, dmrt93B, dmrt99B, dsf, dsx, EcR,
edl, eg, Eip74EF, Eip75B, Eip78C, ERR, Ets21C, Ets65A, Ets96B, Ets97D, Ets98B, fd102C, fd19B, fd3F, fd59A, fd96Ca, fd96Cb, fkh, FoxK, FoxL1, foxo, FoxP, ftz-f1, GATAd, GATAe,
Hnf4, Hr3, Hr39, Hr4, Hr51, Hr78, Hr83, Hr96, Irbp18, Jra, jumu, kay, kni, knrl, l(3)mbt, lab, Lon, maf-S, MTA1-like, Opbp, Phs, pnr, PolrMT, ro, RunxA,
RunxB, scrt, slbo, slp1, slp2, svp, tll, Trax, trsn, trx, usp, vri, Xbp1, zen2

Genes annotated directly: enables, ISS (11):
- CG18262 (uncharacterized protein)
- CG15336 (uncharacterized protein)
- CG31715 (uncharacterized protein)
- CG7423 (uncharacterized protein)
- CG31008 (uncharacterized protein)
- CG8944 (uncharacterized protein)
- Dr (Drop)
- CG2120 (uncharacterized protein)
- CG32121 (uncharacterized protein)
- CG7691 (uncharacterized protein)
- Ptx1 (Ptx1)

Genes annotated directly: enables, IBA (10):
CG11456, CG1233, CG3328, H2.0, hang, JMJD4, Lime, MEP-1, Mybbp1A, row

Shown not to apply (1):
- edl : enables, IKR PMID:12874129

Complexes and other annotated entities (5):
- CSL-Notch-Mastermind transcriptional activation complex: enables, NAS PMID:21737682
- drEAM transcriptional repressor complex, Rbf variant: enables, NAS PMID:15545624
- drEAM transcriptional repressor complex, Rbf2 variant: enables, NAS PMID:15545624
- PHO transcriptional repressor complex, PHO variant: enables, IDA PMID:16618800
- PHO transcriptional repressor complex, PHOL variant: enables, IDA PMID:16618800
